Organism: Caenorhabditis elegans
Source: WormEnrichr library GO Molecular Function AutoRIF Predicted zscore
Set type: genes predicted for the term from their co-expression with genes already linked to it

Genes (200):
rod-1 atm-1 ZK688.5 deps-1 sep-1 Y35H6.3 rrf-3 Y48G1C.8 K12D12.5 rev-3 F54B3.1 bltp-2 tmem-131 Y59A8B.21 atl-1 K11H3.4 R07B7.2 gld-4 cbd-1 duo-3 T05H10.1 xpc-1 gla-3 puf-8 glp-1
dgk-4 sas-1 dna-2 gls-1 morc-1 snpc-4 F26G1.1 aspm-1 Y56A3A.16 sqv-5 athp-2 C10G11.6 egl-45 wago-4 lex-1 met-2 msh-6 rcor-1 B0511.12 ubr-5 rtel-1 memi-1 cdt-2 C32D5.10 isw-1
mex-5 T07C4.3 lotr-1 btf-1 klp-19 Y57A10A.31 rga-3 rict-1 sumv-1 gex-3 uba-1 npp-12 tra-2 attf-3 msh-5 duo-1 herd-1 rpn-2 hsr-9 C30G12.6 smc-4 rad-54.L hrde-1 npp-21 pgap-1
htp-3 mrp-4 tim-1 polq-1 clk-2 zyg-9 orc-1 M116.5 usp-48 T26A5.2 msh-2 npp-15 mip-2 ifet-1 par-4 kin-4 let-711 C50F2.2 aka-1 ztf-20 smc-3 ufd-3 athp-1 hcp-2 rme-2
mel-28 ints-1 apc-1 dcaf-1 dock-11 ppm-1.D heri-1 C28A5.1 H05L14.2 npp-7 cpb-3 inpp-4B Y41D4B.4 spd-5 T23H2.3 rmh-1 wago-1 nos-1 F31F6.3 sin-3 lin-36 T19B4.5 apc-17 Y65A5A.2 ani-1
Y53F4B.9 ima-2 gsox-1 mip-1 ints-2 egg-6 xnd-1 par-3 wrn-1 F31F6.2 srgp-1 F45F2.10 K11H3.8 npp-8 zim-3 mre-11 nefr-1 npp-9 cip-2A ect-2 F25G6.9 imb-3 him-1 icp-1 mask-1
K05C4.4 mrp-7 mut-7 psme-4 pid-5 F41H10.3 npp-14 chs-1 pold-1 tbcd-1 pole-1 scc-1 zwl-1 ptc-1 gon-4 taf-6.2 ntl-2.2 smc-6 prg-1 cec-10 npp-10 F54E12.2 wee-1.3 npp-6 arid-1
citk-2 smgl-2 hrpk-2 nmy-2 R10H10.7 hcp-1 nos-3 ythc-2 T24B8.7 ced-3 F31F6.1 hpo-40 cpg-1 H04D03.2 npp-3 T11G6.5 D1044.6 C27F2.7 R119.1 C14B1.7 Y57A10A.1 cdc-48.1 ttc-17 ani-2 uba-2

Gene list: RNA polymerase core enzyme binding (GO:0043175)
